Organism: Homo sapiens
Source: miEAA, GO Annotations indirect mature

microRNAs (59):
hsa-let-7b-5p, hsa-let-7f-5p, hsa-miR-1180-3p, hsa-miR-1227-3p, hsa-miR-122b-5p, hsa-miR-124-3p, hsa-miR-155-5p, hsa-miR-183-5p, hsa-miR-186-5p, hsa-miR-1972, hsa-miR-21-5p, hsa-miR-218-5p, hsa-miR-26b-5p, hsa-miR-30a-3p, hsa-miR-3116, hsa-miR-3140-3p, hsa-miR-3156-3p, hsa-miR-34a-5p, hsa-miR-3606-5p, hsa-miR-3617-5p, hsa-miR-3652, hsa-miR-3690, hsa-miR-4252, hsa-miR-4301, hsa-miR-4430,
hsa-miR-4505, hsa-miR-4638-3p, hsa-miR-4650-5p, hsa-miR-4740-3p, hsa-miR-4793-3p, hsa-miR-508-5p, hsa-miR-5089-5p, hsa-miR-510-5p, hsa-miR-517a-3p, hsa-miR-517b-3p, hsa-miR-517c-3p, hsa-miR-532-3p, hsa-miR-5787, hsa-miR-615-3p, hsa-miR-619-5p, hsa-miR-641, hsa-miR-6501-3p, hsa-miR-6504-3p, hsa-miR-6506-5p, hsa-miR-6512-3p, hsa-miR-6720-5p, hsa-miR-6778-3p, hsa-miR-6807-5p, hsa-miR-6831-3p, hsa-miR-6842-3p,
hsa-miR-6849-3p, hsa-miR-6863, hsa-miR-7106-3p, hsa-miR-7151-3p, hsa-miR-766-3p, hsa-miR-7703, hsa-miR-877-3p, hsa-miR-921, hsa-miR-98-5p

microRNA set: THO complex (GO:0000347)
